Organism: Candidozyma auris
Source: Gene Ontology annotations
Aspect: cellular component
Further genes annotated only to more specific terms: 611
Evidence codes: IEA electronic annotation

Genes annotated directly (1):
- B9J08_004757: part of, IEA

GO term: protein-containing complex
A stable assembly of two or more macromolecules, i.e. proteins, nucleic acids, carbohydrates or lipids, in which at least one component is a protein and the constituent parts function together.
Identifier: GO:0032991
Synonyms: macromolecular complex; macromolecule complex; protein containing complex
Parent terms: is a cellular_component
Child terms with annotated genes: origin recognition complex (6); gamma-tubulin complex (2); inner kinetochore (5); outer kinetochore (18); Prp19 complex (3); DNA replication factor C complex (1); transcription regulator complex (14); proteasome regulatory particle (4); eukaryotic translation initiation factor 2 complex (1); eukaryotic translation initiation factor 3 complex (9); eukaryotic translation elongation factor 1 complex (2); microtubule associated complex (13); Arp2/3 protein complex (1); cohesin complex (3); F-actin capping protein complex (2); proteasome regulatory particle, lid subcomplex (1); prefoldin complex (6); myosin complex (7); proteasome accessory complex (4); septin complex (4); Ndc80 complex (1); Mis6-Sim4 complex (2); mismatch repair complex (3); protein-DNA complex (22); Seh1-associated complex (5); eisosome filament (1); MCM complex (6); GATOR2 complex (5); NVT complex (2); WASH complex (1); FAR/SIP/STRIPAK complex (2); Shu complex (1); membrane protein complex (107); mitochondrial protein-containing complex (8); respiratory chain complex (8); vesicle tethering complex (11); TTT Hsp90 cochaperone complex (4); Sm-like protein family complex (15); nuclear protein-containing complex (184); endoplasmic reticulum protein-containing complex (9); intracellular protein-containing complex (125); enzyme activator complex (2); catalytic complex (219); GATOR1 complex (1); Mcs4 RR-MAPKKK complex (4); transporter complex (37); ribonucleoprotein complex (132)
